Organism: Mus musculus
Source: Gene Ontology annotations
Aspect: biological process
Evidence codes: IDA direct assay; IGI genetic interaction; IMP mutant phenotype; ISS sequence or structural similarity

Genes annotated directly (31):
- Abt1 (activator of basal transcription 1): acts upstream of or within, IGI with Ighmbp2 PMID:19299493
- Cacna1a (calcium channel, voltage-dependent, P/Q type, alpha 1A subunit): acts upstream of or within, IMP (occurs in spinal cord; results in acquisition of features of motor neuron) PMID:17156092
- Cln8 (CLN8 transmembrane ER and ERGIC protein): acts upstream of or within, IMP (occurs in spinal cord; results in acquisition of features of motor neuron) PMID:2061715
- Dicer1 (dicer 1, ribonuclease type III): acts upstream of or within, IMP PMID:21338882
- Dync2h1 (dynein cytoplasmic 2 heavy chain 1): acts upstream of or within, IGI with Ptch1 (occurs in neural tube; results in acquisition of features of motor neuron) PMID:21552265; IGI with Gli3 (occurs in neural tube; results in acquisition of features of motor neuron) PMID:21552265; IGI with Shh (occurs in neural tube; results in acquisition of features of motor neuron) PMID:21552265
- Gbx1 (gastrulation brain homeobox 1): acts upstream of or within, IMP (occurs in spinal cord) PMID:23418536
- Gdpd5 (glycerophosphodiester phosphodiesterase domain containing 5): acts upstream of or within, IMP (occurs in future spinal cord; results in acquisition of features of motor neuron) PMID:21943603
- Gigyf2 (GRB10 interacting GYF protein 2): acts upstream of or within, IMP PMID:19744960
- Gli2 (GLI-Kruppel family member GLI2): acts upstream of or within, IMP (occurs in neural tube; results in acquisition of features of motor neuron) PMID:21552265
- Gli3 (GLI-Kruppel family member GLI3): acts upstream of or within, IGI with Dync2h1 (occurs in neural tube; results in acquisition of features of motor neuron) PMID:21552265
- Ift172 (intraflagellar transport 172): acts upstream of or within, IMP (occurs in neural tube; results in acquisition of features of motor neuron) PMID:21552265
- Ighmbp2 (immunoglobulin mu DNA binding protein 2): acts upstream of or within, IMP PMID:19299493
- Isl1 (ISL1 transcription factor, LIM/homeodomain): acts upstream of or within, IMP (occurs in future spinal cord; results in acquisition of features of motor neuron) PMID:8565076
- Lbx1 (ladybird homeobox 1): acts upstream of or within, IGI with Olig3 PMID:15769945
- Lmo4 (LIM domain only 4): acts upstream of or within, IDA PMID:19666821
- Lonrf2 (LON peptidase N-terminal domain and ring finger 2): acts upstream of or within, IMP PMID:37474791
- Mir17 (microRNA 17): acts upstream of or within, IGI with Mir18 PMID:21338882; IGI with Mir19b-2 PMID:21338882; IGI with Mir20a PMID:21338882; IGI with Mir19a PMID:21338882; 4 more
- Mir18 (microRNA 18): acts upstream of or within, IGI with Mir19b-2 PMID:21338882; IGI with Mir20a PMID:21338882; IGI with Mir19a PMID:21338882; IGI with Mir17 PMID:21338882; 3 more
- Mir19a (microRNA 19a): acts upstream of or within, IGI with Mir18 PMID:21338882; IGI with Mir20a PMID:21338882; IGI with Mir17 PMID:21338882; IGI with Mir19b-1 PMID:21338882; 1 more
- Mir19b-1 (microRNA 19b-1): acts upstream of or within, IGI with Mir18 PMID:21741442; IGI with Mir20a PMID:21741442; IGI with Mir19a PMID:21741442; IGI with Mir17 PMID:21741442; 1 more
- Mir20a (microRNA 20a): acts upstream of or within, IGI with Mir18 PMID:21338882; IGI with Mir19a PMID:21338882; IGI with Mir17 PMID:21338882; IGI with Mir19b-1 PMID:21338882; 1 more
- Mir92-1 (microRNA 92-1): acts upstream of or within, IGI with Mir18 PMID:21338882; IGI with Mir20a PMID:21338882; IGI with Mir19a PMID:21338882; IGI with Mir17 PMID:21338882; 1 more
- Nfe2l1 (nuclear factor, erythroid derived 2,-like 1): acts upstream of or within, IMP PMID:21554501
- Nkx2-2 (NK2 homeobox 2): acts upstream of or within, IMP (occurs in future spinal cord; results in acquisition of features of motor neuron) PMID:10217145
- Olig2 (oligodendrocyte transcription factor 2): acts upstream of or within, IMP PMID:21338882
- Olig3 (oligodendrocyte transcription factor 3): acts upstream of or within, IGI with Lbx1 PMID:15674731; IMP PMID:15769945
- Ptch1 (patched 1): acts upstream of or within, IGI with Dync2h1 (occurs in neural tube; results in acquisition of features of motor neuron) PMID:21552265
- Scyl1 (SCY1-like 1 (S. cerevisiae)): acts upstream of or within, IGI with Scyl3 PMID:29437892; IMP PMID:29437892
- Scyl3 (SCY1-like 3 (S. cerevisiae)): acts upstream of or within, IGI with Scyl1 PMID:29437892
- Shh (sonic hedgehog signaling molecule): acts upstream of or within, IGI with Dync2h1 (occurs in neural tube; results in acquisition of features of motor neuron) PMID:21552265
- Zc4h2 (zinc finger, C4H2 domain containing): involved in, ISS

Further genes annotated to more specific terms (12):
Isl2, Tctn1, Lhx4, Lhx3, Mnx1, Akt1, Hoxd10, Hoxc10, Arhgap36, Phox2a, Tbx20, Sertm2

GO term: spinal cord motor neuron differentiation
The process in which neuroepithelial cells in the ventral neural tube acquire specialized structural and/or functional features of motor neurons. Motor neurons innervate an effector (muscle or glandular) tissue and are responsible for transmission of motor impulses from the brain to the periphery. Differentiation includes the processes involved in commitment of a cell to a specific fate.
Identifier: GO:0021522
Parent terms: is a cell differentiation in spinal cord; is a central nervous system neuron differentiation; part of ventral spinal cord development
Child terms with annotated genes: spinal cord motor neuron cell fate specification (10); somatic motor neuron differentiation (8); visceral motor neuron differentiation (3); lateral motor column neuron differentiation (3)
